microRNA set: NONHSAG023021
Species: Homo sapiens
Database: miEAA, NPInter precursor

microRNAs (3):
- hsa-mir-150
- hsa-mir-196a-2
- hsa-mir-98
